# ZSCAN2 (zinc finger and SCAN domain containing 2)

Organism: Homo sapiens
Source: ChEA3 tissue library, all tissues
Content: genes co-expressed with the factor in samples of this tissue

Co-expressed genes (300):
ZNF530, ZNF486, POLN, ZNF879, ZNF440, TCF23, ZNF665, ZNF606, ZNF713, NANOG, RP11-307A17.2, ZBTB8B, ZNF793, GLB1L3, PCDHGA8, HINFP, HCAR1, RP11-507M3.1, AP4S1, PNLIPP1, ZNF8, ZNF84, NCMAP, P2RX5-TAX1BP3, CRPPA,
CEACAM22P, DDX50P1, TMEM266, CTD-2521M24.4, RPAIN, SNRPN, RDH13, USHBP1, ZNF891, IZUMO2, RANP4, CCDC27, AC008565.1, ZNF772, DRAXIN, AP006285.1, AP006285.2, C2orf81, ODAPH, C2orf92, SPRYD4, BEX2, CFAP97D1, AC110926.4, SUZ12P1,
ZNF804A, PKD1L2, GDAP1L1, YWHAQP5, TSLIG3C, PGBD4, CA5A, ABHD12B, FLJ42102, ZNF785, TRIM73, PCDHA9, SLC7A14, ZNF850, ZFP42, RP11-347C12.3, C17orf75, AC156455.2, RNFT2, DNMT3A, OLA1P3, RP11-153M7.3, PAAF1, TLCD3B, ATAT1,
CXADR, ZNF714, SAG, PDE6A, TMPRSS11BNL, ZNF814, ALKBH4, ADD2, ABCB9, TERF1, ZNF286B, ZNF100, ZNF738, F2RL3, EXD1, VENTXP4, PAFAH1B3, HRH4, DOCK8-AS1, KLHL33, IGHVII-30-43, IRGQ, LINC02210, ZNF626, BSND,
C5AR2, RPS6P20, SFXN2, ATCAY, ZNF829, ZNF506, CNR2, DPY19L3, PCDH11Y, FNBP1L, AC074019.2, RP11-2J18.1, BNIP3P28, KIN, TUBA1A, CIMIP5, SLC9A4, RP11-153M3.1, ZNF382, CERS5, AC016712.1, CCDC157, RP11-77H9.1, PCDH11X, ZFR2,
RP11-111M22.2, AP003068.18, KB-1980E6.2, FAM227A, HTR1D, NOL9, FAM9C, ZNF677, KCNG4, RP5-1000K24.2, RP11-646I6.3, AC012454.4, CATSPERG, ZBTB8A, FBXO27, RP11-74M13.4, RP11-1016B18.1, ASB18, PRSS27, ZNF121, C1orf167, CRMP1, NUGGC, NLGN4Y, ZNF674,
ABHD1, UBE2Q2P2, NPFFR1, TRIML2, RP3-499B10.3, ZNF431, FBXO48, LRMDA, PARD6G, ZNF500, ZNF169, CRIPTO3, PLA2G4C, ZNF90P3, BLCAP, PCDHB1, ZNF788P, CCDC90B, PRR19, DISP2, LINC03042, CTC-281F24.3, CABP4, FBXW12, GNRHR2,
OLA1P2, EIF4EP2, PDZD7, MAGED4B, MLLT11, RHBG, ZNHIT3, LRRC37A7P, RPS6KL1, MORN3, OR7D2, ZNF483, STMND1, RP13-198D9.4, ZNF556, AL354828.2, NR1I3, PRKN, SLC60A2, ZNF99, CTD-2547L16.3, LRTOMT, ARID3B, DHODH, AL645728.1,
TSSC2, STRC, RP11-15G8.1, TRNAU1AP, PSMG4, ZNF724, RP11-1348G14.1, HMGB1P8, PTBP2, ZNF347, ATP1A4, MANSC1, GTF2IRD2, MRPL42, GPC2, METTL2B, C9orf85, RP11-58E21.1, TUNAR, ZNF716, MTFMT, TERB1, GRTP1, GJD4, RP11-310N16.1,
CHRNA7, ZNF101, ZNF527, TUBB2B, KLHL7, ZNF234, GNG4, IDO2, AC005176.2, MORN4, LINC02898, FAAP24, GABRB3, MSANTD1, PSPN, ZNF843, CCNB3P1, FAM221A, RD3, DDAH2, AL353898.1, SLC1A6, RP11-624J6.2, CFAP92, NPHS1,
CRX, ZNF557, C4orf36, AC004076.7, PCDHB2, LRRC36, ZFP62, ZNF835, RP11-2I17.1, ZNF26, CD200, RAD51D, AC025335.1, TMEM105, RP11-288E14.2, AC073065.3, ZNF426, MPLKIP, MEIOC, ZNF461, AC010287.1, PDHB, C12orf60, RP11-229P13.2, PTGES3L,
L1TD1, ZNF195, SANBR, NCOR1, ZNF383, SCLY, SERF1B, POLB, ZFP14, RP11-362F19.2, RP11-444E17.6, ARL16, NREP, KCNMB1, CYB5R5, KCTD19, LPO, EIF4E, CRYBB2P1, ZNF385C, CCDC12, ZNF826P, RP11-252A24.2, RP11-169L17.3, ZFP64
